Gene list: Abnormal Aorta Wall Morphology MP:0009866
Species: Mus musculus
Database: Enrichr library MGI Mammalian Phenotype Level 4 2024
Set type: genes associated with a phenotype
Resource: http://www.informatics.jax.org/

Genes (15):
- Ptgis (prostaglandin I2 (prostacyclin) synthase)
- Efemp2 (epidermal growth factor-containing fibulin-like extracellular matrix protein 2)
- Kl (klotho)
- Smyd3 (SET and MYND domain containing 3)
- Slc2a10 (solute carrier family 2 (facilitated glucose transporter), member 10)
- Fbn1 (fibrillin 1)
- Klf5 (Kruppel-like transcription factor 5)
- Tgfb2 (transforming growth factor, beta 2)
- Col3a1 (collagen, type III, alpha 1)
- Lox (lysyl oxidase)
- Plod1 (procollagen-lysine, 2-oxoglutarate 5-dioxygenase 1)
- Timp3 (tissue inhibitor of metalloproteinase 3)
- Eln (elastin)
- Apoe (apolipoprotein E)
- Emilin1 (elastin microfibril interfacer 1)
